# negative regulation of vascular endothelial growth factor receptor signaling pathway

Organism: Xenopus tropicalis
Source: Gene Ontology annotations
Aspect: biological process
Evidence codes: IBA biological aspect of ancestor

Any process that stops, prevents, or reduces the frequency, rate or extent of vascular endothelial growth factor receptor signaling pathway activity.

Genes annotated directly (1):
- mmrn1 (multimerin 1): involved in, IBA

Identifier: GO:0030948
Synonyms: down regulation of vascular endothelial growth factor receptor signaling pathway; down-regulation of vascular endothelial growth factor receptor signaling pathway; downregulation of vascular endothelial growth factor receptor signaling pathway; negative regulation of vascular endothelial growth factor receptor signalling pathway; negative regulation of VEGF receptor signaling pathway; negative regulation of VEGF receptor signalling pathway
Parent terms: is a negative regulation of signal transduction; is a regulation of vascular endothelial growth factor receptor signaling pathway; is a negative regulation of cellular response to growth factor stimulus
Regulates: negatively regulates vascular endothelial growth factor receptor signaling pathway
